venous tributary occlusion of retina
Rattus norvegicus, Alliance of Genome Resources disease annotations

An obstruction occurring within any of the branches of the central retinal vein.

Identifier: DOID:13514
Synonyms: branch retinal occlusion; Branch Retinal Vein Occlusion; Branch retinal vein thrombosis; BRVO; BRVT; BVO
Parent terms: is a retinal vein occlusion; is a retinal vascular occlusion
Evidence codes: IEA electronic annotation

Associated genes (2):
- Itga2 (integrin subunit alpha 2): implicated via orthology, IEA based on ITGA2 (Hsa)
- Serpinf1 (serpin family F member 1): marker via orthology, IEA based on SERPINF1 (Hsa)
